establishment of spindle orientation (GO:0051294)
Drosophila melanogaster, FlyEnrichr library GO Biological Process 2018

Set type: genes annotated to a Gene Ontology biological process

Genes (27):
CG6664, Arl2, l(2)gl, Lis-1, ctp, Galphai, CG7794, Slik, pins, asp, CG9286, nudE, dlg1, msps, ana2, wake, mud, aurA, aPKC, dsh, Ran, cno, nod, Khc-73, cv-c,
Klp10A, htt
